urea cycle
Canis lupus familiaris, Gene Ontology annotations

The sequence of reactions by which arginine is synthesized from ornithine, then cleaved to yield urea and regenerate ornithine. The overall reaction equation is NH3 + CO2 + aspartate + 3 ATP + 2 H2O = urea + fumarate + 2 ADP + 2 phosphate + AMP + diphosphate.

Identifier: GO:0000050
Synonyms: ornithine cycle; urea biosynthesis; urea biosynthetic process
Parent terms: is a biosynthetic process; is a urea metabolic process
Aspect: biological process
Evidence codes: IBA biological aspect of ancestor; IEA electronic annotation

Genes annotated directly (2):
- ARG1 (arginase 1): involved in, IBA; IEA
- ASS1 (argininosuccinate synthase 1): involved in, IBA; IEA

Genes annotated directly: involved in, IEA (5):
- ARG2 (arginase 2)
- ASL (argininosuccinate lyase)
- FH (fumarate hydratase)
- NAGS (N-acetylglutamate synthase)
- OTC (ornithine transcarbamylase)
